Organism: Homo sapiens
Source: Human Phenotype Ontology gene annotations

Genes with this phenotype in their diseases (16):
- PRF1 (perforin 1): Familial hemophagocytic lymphohistiocytosis (ORPHA:540, frequent); familial hemophagocytic lymphohistiocytosis 2 (OMIM:603553, 26/26)
- IL2RG (interleukin 2 receptor subunit gamma): T-B+ severe combined immunodeficiency due to gamma chain deficiency (OMIM:300400)
- IKBKG (inhibitor of nuclear factor kappa B kinase regulatory subunit gamma): ectodermal dysplasia and immunodeficiency 1 (OMIM:300291, 7/7)
- XIAP (X-linked inhibitor of apoptosis): X-linked lymphoproliferative disease due to SH2D1A deficiency (OMIM:308240, 1/1)
- STXBP2 (syntaxin binding protein 2): Familial hemophagocytic lymphohistiocytosis (ORPHA:540, frequent); familial hemophagocytic lymphohistiocytosis 5 (OMIM:613101)
- STX11 (syntaxin 11): Familial hemophagocytic lymphohistiocytosis (ORPHA:540, frequent)
- AP3B1 (adaptor related protein complex 3 subunit beta 1): Hermansky-Pudlak syndrome 2 (OMIM:608233, 1/1)
- PIK3CD (phosphatidylinositol-4,5-bisphosphate 3-kinase catalytic subunit delta): immunodeficiency 14b, autosomal recessive (OMIM:619281, 2/2)
- UNC13D (unc-13 homolog D): Familial hemophagocytic lymphohistiocytosis (ORPHA:540, frequent); familial hemophagocytic lymphohistiocytosis 3 (OMIM:608898, 13/13)
- PRKCD (protein kinase C delta): autoimmune lymphoproliferative syndrome, type III caused by mutation in PRKCD (OMIM:615559, 1/1)
- SH2D1A (SH2 domain containing 1A): X-linked lymphoproliferative disease due to SH2D1A deficiency (OMIM:308240, 1/1)
- WIPF1 (WAS/WASL interacting protein family member 1): Wiskott-Aldrich syndrome 2 (OMIM:614493, 1/1)
- LCP2 (lymphocyte cytosolic protein 2): immunodeficiency 81 (OMIM:619374, 1/1)
- NLRC4 (NLR family CARD domain containing 4): periodic fever-infantile enterocolitis-autoinflammatory syndrome (OMIM:616050, 2/3)
- WAS (WASP actin nucleation promoting factor): Wiskott-Aldrich syndrome (OMIM:301000, 2/2)
- FCGR3A (Fc gamma receptor IIIa): autosomal recessive primary immunodeficiency with defective spontaneous natural killer cell cytotoxicity (OMIM:615707, 1/1)

Further genes annotated to more specific terms (1):
AK2

Phenotype: Abnormal natural killer cell physiology
Abnormal response of natural killer (NK) cells to stimuli.
Identifier: HP:0012177
Synonyms: Abnormal NK cell physiology; Reduced natural killer cell activity
Parent terms: is a Abnormal lymphocyte physiology
Child terms with annotated genes: Decreased natural killer cell-induced killing of target cells (1)
